Structure: P6.paa
Species: Caenorhabditis elegans
Database: WormBase anatomy annotations
Description: cell, anterior daughter of P6.pa
Identifier: WBbt:0006989
Parent terms: is a post-embryonic cell

Genes expressed here (35):
- dab-1 (PID domain-containing protein): uncertain, WBPaper00006219
- egl-20 (Protein Wnt): WBPaper00028436
- alx-1 (Apoptosis-linked gene 2-interacting protein X 1): WBPaper00026869
- dsl-1 (Delta-like protein dsl-1): WBPaper00006450
- hst-2 (Heparan sulfate 2-O-sulfotransferase hst-2): WBPaper00024916
- eor-1 (C2H2-type domain-containing protein;Zinc finger protein): WBPaper00005344
- ddb-1 (DNA damage-binding protein 1): WBPaper00028868
- plx-1 (Sema domain-containing protein): WBPaper00005257; WBPaper00025240
- syg-2 (Nephrin;Synaptogenesis protein syg-2): WBPaper00006489
- cki-2 (Cyclin-dependent kinase inhibitor domain-containing protein): WBPaper00034720
- let-765 (Protein strawberry notch homolog): WBPaper00036029
- egl-18 (Putative transcription factor egl-18): WBPaper00005609; WBPaper00006429
- pry-1 (Axin-like protein pry-1): uncertain, WBPaper00005278
- ZK795.3 (Brix domain-containing protein ZK795.3): WBPaper00025169
- apx-1 (Anterior pharynx in excess protein 1;Delta-like protein;EGF-like domain-containing protein): WBPaper00006450
- smp-1 (Sema domain-containing protein;Semaphorin-1A): WBPaper00025240
- sel-8 (Protein lag-3): uncertain, WBPaper00004207
- ect-2 (Protein ECT2): WBPaper00026774
- egl-17 (uncharacterized protein): WBPaper00005841; WBPaper00006348
- gon-4 (GON-4-like protein): uncertain, WBPaper00004450
- dre-1 (F-box domain-containing protein;F-box protein dre-1): WBPaper00029151
- cdf-1 (Cation diffusion facilitator family protein 1;Zinc transporter 1): WBPaper00005255
- eps-8 (SAM domain-containing protein;SH3 domain-containing protein): WBPaper00027626
- sur-2 (Mediator of RNA polymerase II transcription subunit 23): WBPaper00002286
- cwn-2 (Protein Wnt-2): WBPaper00028436
- sel-2 (Putative neurobeachin homolog): WBPaper00028987 | uncertain, WBPaper00005281
- lag-2 (Protein lag-2): WBPaper00006450; WBPaper00038408
- daf-12 (Nuclear hormone receptor HR3;Nuclear hormone receptor family member daf-12): WBPaper00004181
- lin-25 (Protein lin-25): WBPaper00003330
- lin-36 (Protein lin-36): WBPaper00003632
- eor-2 (EOR-2): WBPaper00005344
- mom-2 (Protein mom-2): WBPaper00028436
- lin-17 (Frizzled-4): WBPaper00002543
- vang-1 (Vang-like protein): WBPaper00032129
- pig-1 (Maternal embryonic leucine zipper kinase): uncertain, WBPaper00027680
